Organism: Homo sapiens
Source: GenCC gene-disease validity submissions

Genes (1):
- PTPRQ (protein tyrosine phosphatase receptor type Q): moderate (semidominant, Ambry Genetics); definitive (autosomal recessive, Ambry Genetics); strong (autosomal recessive, Labcorp Genetics (formerly Invitae)) PMID:14534255 PMID:20346435; strong (autosomal recessive, G2P) PMID:20346435; 1 more

Disease: autosomal recessive nonsyndromic hearing loss 84A
Identifier: MONDO:0013249
